autosomal recessive spinocerebellar ataxia 31
Caenorhabditis elegans, Alliance of Genome Resources disease annotations

An autosomal recessive cerebellar ataxia characterized by global developmental delay with hypotonia and variably impaired intellectual and language development that has material basis in homozygous or compound heterozygous mutation in the ATG7 gene on chromosome 3p25.

Identifier: DOID:0070412
Synonyms: ATG7-RELATED CONDITION; SCAR31
Parent terms: is a autosomal recessive cerebellar ataxia
Evidence codes: IEA electronic annotation

Associated genes (1):
- atg-7 (Ubiquitin-like modifier-activating enzyme ATG7): implicated via orthology, IEA based on ATG7 (Hsa)
